# fatty acid metabolic process

Organism: Homo sapiens
Source: Harmonizome dataset GO Biological Process Annotations 2015
Set type: biological process

The chemical reactions and pathways involving fatty acids, aliphatic monocarboxylic acids liberated from naturally occurring fats and oils by hydrolysis. (Gene Ontology, GO_0006631)

Genes (273):
AACS, AASDH, ABCC1, ABCD1, ABCD2, ABCD3, ABHD5, ACAA1, ACAA2, ACACA, ACACB, ACAD11, ACADL, ACADM, ACADS, ACADSB, ACADVL, ACOD1, ACOT1, ACOT11, ACOT12, ACOT2, ACOT4, ACOT7, ACOT8,
ACOX1, ACOX2, ACOX3, ACOXL, ACSBG1, ACSBG2, ACSF2, ACSF3, ACSL1, ACSL3, ACSL4, ACSL5, ACSL6, ACSM1, ACSM2A, ACSM2B, ACSM3, ACSM4, ACSM5, ACSM6, ACSS1, ACSS2, ADH7, ADIPOQ, ADIPOR1,
ADIPOR2, AGMO, AKR1C2, AKR1C3, ALDH5A1, ALKBH7, ALOX12, ALOX12B, ALOX15, ALOX15B, ALOX5, ALOX5AP, ALOXE3, AMACR, ANGPTL3, AOPEP, BAAT, BDH2, BRCA1, C3, CBR1, CBR4, CD74, CH25H, CPT1A,
CPT1B, CPT1C, CPT2, CRAT, CROT, CRYL1, CYP1A1, CYP1A2, CYP1B1, CYP2A13, CYP2A6, CYP2A7, CYP2B6, CYP2C18, CYP2C19, CYP2C8, CYP2C9, CYP2D6, CYP2E1, CYP2F1, CYP2J2, CYP2S1, CYP2U1, CYP4A11, CYP4F12,
CYP4F2, CYP4F3, CYP4F8, CYP4V2, DAGLA, DAGLB, DECR1, DECR2, DEGS1, DPEP1, ECH1, ECHDC2, ECHS1, ECI1, EDN1, EDN2, EHHADH, ELOVL1, ELOVL2, ELOVL3, ELOVL4, ELOVL5, ELOVL6, ELOVL7, EPHX2,
ETFDH, FA2H, FAAH, FABP3, FADS1, FADS2, FADS3, FADS6, FASN, FAXDC2, FCER1A, GCDH, GGT1, GGT5, GGT6, GGT7, GGTLC1, GGTLC2, GHR, GPAM, GPAT4, GPX1, GPX4, HACD1, HACD2,
HACD3, HACD4, HACL1, HADH, HADHA, HADHB, HAO1, HAO2, HPGD, HPGDS, HSD17B12, HSD17B4, HSD17B8, LEP, LIAS, LIPC, LIPE, LIPT2, LPIN1, LPIN2, LPIN3, LPL, LTA4H, LTC4S, LYPLA1,
LYPLA2, MAPK14, MAPKAPK2, MCAT, MCEE, MECR, MGLL, MGST2, MIF, MLYCD, MMAA, MMUT, MORC2, MSMO1, MYO5A, NCF1, NDUFAB1, NDUFS6, OLAH, OXSM, PCCA, PCCB, PDPN, PECR, PER2,
PEX13, PEX2, PEX7, PHYH, PLA2G10, PLA2G15, PLA2G1B, PLA2G3, PLA2G4A, PLA2G4C, PLA2G4F, PLA2G5, PLP1, PNPLA8, POR, PPARA, PPARD, PPARG, PPARGC1A, PRG3, PRKAA1, PRKAA2, PRKAB1, PRKAB2, PRKAG1,
PRKAG2, PRKAG3, PRKAR2B, PRXL2B, PTGDS, PTGES, PTGES2, PTGES3, PTGIS, PTGR1, PTGR2, PTGS1, PTGS2, QKI, RNPEP, RNPEPL1, SC5D, SCD, SCD5, SCP2, SESN2, SGPL1, SLC25A17, SLC27A1, SLC27A2,
SLC27A3, SLC27A4, SLC27A5, SLC27A6, SNCA, SPHK1, SSTR4, STAT5A, STAT5B, SYK, TBXAS1, TECR, TH, THEM4, THEM5, THNSL2, TLR2, TNFRSF1A, TNXB, TYRP1, UCP3, UGT1A8, XBP1

Link: http://amigo.geneontology.org/amigo/term/GO:0006631
